Organism: Homo sapiens
Source: Harmonizome dataset Pathway Commons Protein-Protein Interactions
Set type: interacting protein
Association: protein-protein associations from low-throughput or high-throughput protein-protein interaction data
Measurement: association by data aggregation

Genes (28):
ATXN1 CDK1 CDK2 CHFR CRK E2F1 GDF9 HLA-DPA1 HLA-DPB1 HLA-DQA1 HLA-DQA2 HLA-DQB1 HLA-DQB2 HLA-DRA HLA-DRB1 HLA-DRB3 HLA-DRB4 HLA-DRB5 HNF4A IMMT MYC NR1D1 PJA1 SIAH1 SUMO2
SVIL TAF1 UBC

Gene list: KIF22
kinesin family member 22. The protein encoded by this gene is a member of the kinesin-like protein family. The family members are microtubule-dependent molecular motors that transport organelles within cells and move chromosomes during cell division. The C-terminal half of this protein has been shown to bind DNA. Studies with the Xenopus homolog suggests its essential role in metaphase chromosome alignment and maintenance. Alternatively spliced transcript variants encoding different isoforms have been found for this gene. [provided by RefSeq, Jan 2012] (NCBI Entrez Gene Database, 3835)
Link: http://www.ncbi.nlm.nih.gov/gene/3835
